Organism: Homo sapiens
Source: Harmonizome dataset PID Pathways
Set type: pathway
Association: protein-pathway associations from curated pathways
Measurement: association by literature curation

Genes (33):
BRAF, MAP2K6, NRAS, RPS6KA5, RAP1B, FOS, MAP2K1, RPS6KA1, RIT2, MAP2K5, ELK1, EHD4, MAPK7, SRF, MAPK14, RAP1A, MAPK3, MAPK1, TRPV1, MAPKAPK2, RAF1, MAP2K3, MEF2C, HRAS, CREB1,
NTF3, RIT1, PRKCD, CDK5R1, CDK5, EGR1, MAP3K2, RUSC1

Set: Trk receptor signaling mediated by the MAPK pathway
Link: http://public.ndexbio.org/#/network/4980bb81-6196-11e5-8ac5-06603eb7f303
